# MGAT5

Organism: Homo sapiens
Source: miEAA, miRTarBase mature

microRNAs (73):
hsa-miR-603, hsa-miR-485-3p, hsa-miR-484, hsa-miR-3680-5p, hsa-miR-92a-2-5p, hsa-miR-4520-2-3p, hsa-miR-1236-3p, hsa-miR-766-3p, hsa-miR-23a-3p, hsa-miR-8485, hsa-miR-329-3p, hsa-miR-3121-5p, hsa-miR-3667-3p, hsa-miR-23b-3p, hsa-miR-4438, hsa-miR-3155b, hsa-miR-877-3p, hsa-miR-6742-5p, hsa-miR-6738-3p, hsa-miR-4279, hsa-miR-7154-3p, hsa-miR-4695-5p, hsa-miR-1269a, hsa-miR-8058, hsa-miR-3925-3p,
hsa-miR-6845-3p, hsa-miR-5009-5p, hsa-miR-3170, hsa-miR-7847-3p, hsa-miR-5681a, hsa-miR-6855-5p, hsa-miR-766-5p, hsa-miR-6505-3p, hsa-miR-6756-5p, hsa-miR-1269b, hsa-miR-5685, hsa-miR-765, hsa-miR-6511a-3p, hsa-miR-6881-3p, hsa-miR-938, hsa-miR-6072, hsa-miR-6768-5p, hsa-miR-193b-5p, hsa-miR-23c, hsa-miR-539-3p, hsa-miR-5189-3p, hsa-miR-7850-5p, hsa-miR-6872-3p, hsa-miR-130a-5p, hsa-miR-5001-3p,
hsa-miR-6743-5p, hsa-miR-4690-3p, hsa-miR-6886-3p, hsa-miR-29b-2-5p, hsa-miR-362-3p, hsa-miR-515-5p, hsa-miR-1913, hsa-miR-6511b-3p, hsa-miR-3155a, hsa-miR-4529-3p, hsa-miR-6766-5p, hsa-miR-6891-3p, hsa-miR-3941, hsa-miR-665, hsa-miR-629-3p, hsa-miR-4688, hsa-miR-502-3p, hsa-miR-6894-5p, hsa-miR-181a-5p, hsa-miR-324-3p, hsa-miR-769-5p, hsa-miR-519e-5p, hsa-miR-5581-3p
